Organism: Drosophila melanogaster
Source: Alliance of Genome Resources disease annotations
Evidence codes: IEA electronic annotation

Associated genes (1):
- Pc (Polycomb): marker via orthology, IEA based on CBX7 (Hsa)

Disease: anaplastic thyroid carcinoma
A thyroid gland carcinoma that is composed of undifferentiated cells.
Identifier: DOID:0080522
Synonyms: anaplastic thyroid cancer; anaplastic thyroid cancers; anaplastic thyroid carcinomas; thyroid gland anaplastic carcinoma; thyroid gland undifferentiated (anaplastic) carcinoma
Parent terms: is a thyroid gland carcinoma
